# Brain expression cluster 8: Immune cells - Immune response

Organism: Homo sapiens
Source: Human Protein Atlas

Genes (183):
SP100 IGHA1 IGLV2-23 TNFSF13B DERA C13orf46 CD3E RGL3 MDFIC PTGER2 FCGRT IGKC IGHV3-49 CD3D ARL13B IGKV1-17 TMEM179B IGHM FAM114A1 LCK LPIN3 RFLNB CES1 TAPBPL JMJD8
IGLV3-1 TRAV5 TBC1D10C IGLV2-8 CD80 CDKN1A EZR IGKJ1 GUCY2C IGLC3 CMTM6 CYS1 IGLV2-14 C7 IGHV5-51 IGHV3-48 GPX8 CD2 IL17RD TNFSF10 IGHV4-59 CIB1 IGHV3-23 TMEM35B GFI1
IFITM3 IRF7 GZMA ENSG00000289697 IGLL5 IGLV3-21 OGN CDC26 IGHV3-30 SPATA12 ENSG00000289809 TCF7 ZFP36 IGKV1-9 SERPING1 SCAMP2 IGLV3-25 IGLJ3 FCGR2C CRACR2A TGIF2 GZMH IGLV1-40 LOC122455342 LRRC8C
IGKV2D-29 CDKN2A FABP5 HLA-C SPPL2A KIAA0040 GNG5 IGLV4-69 RIGI IGHV1-3 IGHG3 P3H1 IGLC1 IGHV3-43 CNOT8 IGHV1-69D DYNLT4 TRBC1 FRZB FSTL1 FLVCR2 IGKV3-20 CLDN23 IGKV2-28 IGKV1D-39
PDLIM5 MRC2 CTNND1 SERF2 IGKV1-5 CXCL12 REST RILPL2 BTN3A3 TRGV10 ITGA6 FAM120A IGHV3-11 IGLV3-27 IGKV2-30 PRF1 FCGR2B IGHV1-2 CCL4 FMOD TMEM255B IGLJ1 CALCOCO2 TTC7A SLC7A2
COL8A2 CISH WWC2 ADH1B CCL19 DAP IGHV2-26 GBP5 CDKN2B IGHV3-33 MRAP TRBJ1-5 LAMA2 ARSD IGKV4-1 PLBD1 LTBP2 F13A1 LOC102723407 IGHG1 ETV7 MGP IGLV2-11 IL2RA CD8A
DNAJC1 IGHV2-5 MYOF IGHG2 IGHV4-39 TRAJ21 GATA6 GSDMD IGLV10-54 CD1D PXDC1 TRBJ1-6 AFF1 B2M CYP4V2 KANK1 POU2AF1 SLAMF7 MZB1 CPT2 CD69 CHRNB1 IGLC2 JCHAIN TCEA3
IFITM2 COPZ2 TRIM5 RGL2 IGLV1-47 DCN ILK SLC16A11
